# STK40 (serine/threonine kinase 40)

Organism: Homo sapiens
Source: KEA3, ARCHS4.coexp library
Content: genes co-expressed with the kinase across public RNA-seq samples

Co-expressed genes (300):
FRAT2, PTPRJ, CEBPB, VASP, IL4R, RASGRP2, TMEM140, ADGRE2, SECTM1, MARK2, NCF4, CHST15, PADI4, CSK, SH3BP1, ARPC1B, TECPR2, MMP25, LCP1, RAB35, HCLS1, ABTB1, MAP3K11, TNFRSF1A, PARVG,
DYSF, FLOT2, RASSF2, B3GNT8, PACS1, CORO1A, PPP6R1, PRKACA, CCND3, TLN1, STK10, LRP10, GRN, ANXA11, MOB3A, LITAF, COTL1, NCOA4, PTPN18, NCF1B, NIBAN1, ARHGAP27, NBEAL2, CPPED1, ADGRE5,
ITGB2, CEACAM3, TLR8, PREX1, LILRA5, PTAFR, RARA, ARHGAP30, SIGLEC14, PLBD1, TSPAN33, MYO1F, EHD1, TNFAIP2, ATOSB, FAM78A, RBM38, IKBKG, FPR2, GRK2, YPEL3, ITM2B, C5AR1, WDTC1, ABHD17A,
LAPTM5, VNN2, IMPDH1, FAM157A, ICAM3, TYK2, KCNE3, LILRB3, CD300LB, ARHGAP45, CD68, ZBTB7B, PIK3CD, TRIM25, SLC43A2, IL17RA, FGD3, HLA-E, LFNG, CFP, FCGRT, TFEB, CD37, MSRB1, RXRA,
SLC15A3, RNF166, IFITM2, TBXAS1, PPP1R9B, LSP1, TAGLN2, LILRA3, SIGLEC9, PILRA, RNF19B, DPEP2, ARAP3, AQP9, MXD1, DOK3, UNC13D, AKNA, PLEKHO1, SIRPB1, TFE3, STAT5B, STX11, XPO6, SHKBP1,
STAT6, NFAM1, CSNK1G2, PTPN6, ARHGAP9, ZNF865, OXER1, HCG27, ARRB2, SLC6A6, RAPGEF1, WBP2, ARAP1, ABCA7, RIN3, RAB43, ADGRE1, MNDA, TLR4, TYMP, STXBP2, PPP1R18, TNFRSF1B, NCF1C, TCIRG1,
R3HDM4, AP5B1, DCAF15, SLC12A9, NCF1, LGALS9, CXCR2, LYN, FCN1, NUCB1, FBRS, SIRPA, CSF3R, ARHGAP4, KLF2, SLC25A39, WIPF1, NFE2, RASGRP4, LILRA6, PPM1M, CCR1, PGAP6, ACSL1, S1PR4,
GMIP, PPM1F, ZNF710, SNN, EFHD2, FRAT1, SBNO2, FGR, FFAR2, CXCR1, NCF2, CTDSP1, MAX, MAP3K3, FURIN, ATG16L2, RGS14, RPS6KA1, PBX2, TNFRSF14, NPL, HLA-B, JAML, LIMD2, TNIP1,
PACSIN2, ALOX5, ADGRE3, PXN, HCK, SIGLEC5, SH3BP5L, TLR2, FPR1, UNC93B1, TGFB1, GPSM3, SMAP2, CTSS, HLA-C, CSF2RB, NLRC4, SEC14L1, ADGRG3, ZNF467, RHOG, APOBR, LIMK2, FUT7, PHC2,
RGS19, DNM2, OGFR, CCDC88B, PHOSPHO1, PSAP, OAZ1, LRRC25, FCGR3B, PIK3R5, FMNL1, GYPC, ATP2A3, ITGAX, PKN1, HK3, ADAM8, LRCH4, BCL3, WAS, MBOAT7, TYROBP, SUN2, PROK2, GNAI2,
OSCAR, LILRA2, HLA-A, PRKCD, DHX34, LILRB2, ARHGEF1, LCP2, LILRA1, IL6R, TXNIP, TNFRSF10C, PLCB2, ZYX, GPBAR1, CYBA, EVI2B, ELF4, THEMIS2, USF2, MAN2B1, PLEKHO2, MAP2K3, PSD4, EHBP1L1,
SLC45A4, MARCHF2, OR2W3, SPI1, GLT1D1, RASA3, GNB2, ZDHHC18, APOBEC3A, SIPA1, ARHGEF2, RAC2, TALDO1, MGAT1, MED25, SIRPB2, RAB5C, MYO9B, ADIPOR1, NADK, CYTH4, FERMT3, P2RY13, SH3BP2, GRK6
